Transcription factor: Itgax (integrin alpha X)
Species: Mus musculus
Database: TFLink, small- and large-scale evidence

Targets (1):
Pou5f1
